L-histidinol-phosphate:2-oxoglutarate transaminase activity
Aspergillus nidulans FGSC A4, Gene Ontology annotations

Catalysis of the reaction: L-histidinol-phosphate + 2-oxoglutarate = 3-(imidazol-4-yl)-2-oxopropyl phosphate + L-glutamate.

Identifier: GO:0004400
Synonyms: histidinol-phosphate aminotransferase activity; histidinol-phosphate transaminase activity
Parent terms: is a amino acid transaminase activity
Aspect: molecular function
Evidence codes: IEA electronic annotation

Genes annotated directly (1):
- ANIA_00717 (histidinol-phosphate transaminase): enables, IEA
